Organism: Canis lupus familiaris
Source: Gene Ontology annotations
Aspect: cellular component
Evidence codes: IBA biological aspect of ancestor; IEA electronic annotation; ISS sequence or structural similarity

Genes annotated directly (2):
- FBF1 (Fas binding factor 1): colocalizes with, IEA
- KRT18: is active in, IBA | located in, ISS; IEA

Genes annotated directly: located in, IEA (30):
- A0A8I3S291
- LOC102151604 (keratin-associated protein 9-3-like)
- LOC102151268 (keratin-associated protein 1-3-like)
- LOC100686522 (keratin-associated protein 14-like)
- KRT88
- A0A8I3S008
- SACK1H (scaffolding CK1 anchoring protein H)
- LOC102151404
- KRTAP24-1
- LOC100686187 (keratin-associated protein 13-1-like)
- KRTAP3-1
- KRTAP13-3
- LOC100685322 (keratin-associated protein 2-3-like)
- LOC610875 (keratin-associated protein 10-8)
- LOC100686265 (keratin-associated protein 13-1-like)
- KRTAP11-1
- A0A8I3P5Z6
- GPER1 (G protein-coupled estrogen receptor 1)
- LOC100855866 (keratin-associated protein 12-1-like)
- KRTAP27-1
- A0A8I3NRL9
- LOC100685403 (keratin-associated protein 2-3-like)
- LOC102151831 (keratin-associated protein 3-3)
- LOC102157302 (keratin-associated protein 2-3-like)
- A0A8I3PFC9
- KRTAP25-1
- KRT74
- A0A8I3PGS2
- KRT80
- LOC119873184 (keratin-associated protein 9-3-like)

Genes annotated directly: is active in, IBA | located in, IEA (22):
- A0A8I3ML75
- A0A8I3PBH5
- KRT1
- KRT10
- KRT127
- KRT2
- KRT25
- KRT3
- KRT72
- KRT73
- KRT75
- KRT76
- KRT77
- KRT78
- KRT81
- KRT82
- KRT83
- KRT84
- KRT85
- KRT86
- LOC100683250
- TCHP

Genes annotated directly: is active in, IBA (20):
A0A8I3PEZ2, KRT12, KRT14, KRT20, KRT23, KRT24, KRT26, KRT27, KRT28, KRT31, KRT32, KRT33B, KRT34, KRT35, KRT37, KRT38, KRT39, KRT40, KRT41, KRT9

GO term: keratin filament
A filament composed of acidic and basic keratins (types I and II), typically expressed in epithelial cells. The keratins are the most diverse classes of IF proteins, with a large number of keratin isoforms being expressed. Each type of epithelium always expresses a characteristic combination of type I and type II keratins.
Identifier: GO:0045095
Parent terms: is a intermediate filament
